# cellular response to fatty acid

Organism: Gallus gallus
Source: Gene Ontology annotations
Aspect: biological process
Evidence codes: IBA biological aspect of ancestor; IEA electronic annotation

Any process that results in a change in state or activity of a cell (in terms of movement, secretion, enzyme production, gene expression, etc.) as a result of a fatty acid stimulus.

Genes annotated directly (2):
- PID1 (phosphotyrosine interaction domain containing 1): involved in, IEA
- PDK4 (pyruvate dehydrogenase kinase 4): involved in, IEA

Genes annotated directly: involved in, IBA (9):
GR42L6 LOC430746 LOC121107853 A0A8V0XN90 FFAR2L7 A0A8V0XK43 LOC107049761 LOC112531231 LOC112531260

Further genes annotated to more specific terms (4):
DGAT2, EXFABP, KCNK10, ZC3H12A

Identifier: GO:0071398
Parent terms: is a response to fatty acid; is a cellular response to lipid; is a cellular response to oxygen-containing compound
Child terms with annotated genes: cellular response to linoleic acid (1); cellular response to oleic acid (1); cellular response to arachidonate (1); cellular response to ionomycin (1)
